purine nucleobase metabolic process
Drosophila melanogaster, Gene Ontology annotations

The chemical reactions and pathways involving purine nucleobases, one of the two classes of nitrogen-containing ring compounds found in DNA and RNA, which include adenine and guanine.

Identifier: GO:0006144
Synonyms: purine base metabolic process; purine base metabolism
Parent terms: is a nucleobase metabolic process; is a purine-containing compound metabolic process
Child terms with annotated genes: purine nucleobase catabolic process (4); purine nucleobase biosynthetic process (5); adenine metabolic process (2); guanine metabolic process (1); xanthine metabolic process (1)
Aspect: biological process
Evidence codes: IBA biological aspect of ancestor; IEA electronic annotation; IMP mutant phenotype

Genes annotated directly (6):
- ry (rosy): involved in, IMP PMID:18657538
- Uro (Urate oxidase): involved in, IEA
- Adk2 (Adenosine kinase 2): involved in, IBA
- CG30016 (uncharacterized protein): involved in, IEA; IBA
- Adk3 (Adenosine kinase 3): involved in, IBA
- Adk1 (Adenosine kinase 1): involved in, IBA

Further genes annotated to more specific terms (7):
Aprt, CG6106, DhpD, Gart, Pfas, Prat, Prat2
